Organism: Danio rerio
Source: Alliance of Genome Resources disease annotations
Evidence codes: IEA electronic annotation

Associated genes (3):
- cdh16 (cadherin 16, KSP-cadherin): marker via orthology, IEA based on CDH16 (Hsa)
- mapk1 (mitogen-activated protein kinase 1): marker via orthology, IEA based on MAPK1 (Hsa)
- mt-atp6 (ATP synthase 6, mitochondrial): implicated via orthology, IEA based on ATP6 (Sce)

Further genes annotated to more specific terms (64):
- atm (ATM serine/threonine kinase)
- atp6v0ca (ATPase H+ transporting V0 subunit ca)
- atp6v0cb (ATPase H+ transporting V0 subunit cb)
- braf (B-Raf proto-oncogene, serine/threonine kinase)
- brd4 (bromodomain containing 4)
- camk2n1a (calcium/calmodulin dependent protein kinase II inhibitor 1a)
- camk2n1b (calcium/calmodulin dependent protein kinase II inhibitor 1b)
- camk2n2a (calcium/calmodulin dependent protein kinase II inhibitor 2a)
- cat (catalase)
- cbx7a (chromobox 7a)
- cbx7b (chromobox 7b)
- ccnd1 (cyclin D1)
- cdh1 (cadherin 1, type 1, E-cadherin (epithelial))
- cdh5 (cadherin 5)
- ctnnb1 (catenin beta 1)
- ctnnb2 (catenin, beta 2)
- dre-mir-21-1 (microRNA 21-1)
- dre-mir-21-2 (microRNA 21-2)
- flt1 (fms related receptor tyrosine kinase 1)
- flt4 (fms related receptor tyrosine kinase 4)
- foxe1 (forkhead box E1)
- habp2 (hyaluronan binding protein 2)
- hrasa (HRas proto-oncogene, GTPase a)
- hrasb (HRas proto-oncogene, GTPase b)
- kdr (kinase insert domain receptor (a type III receptor tyrosine kinase))
- kmt2d (lysine methyltransferase 2D)
- lef1 (lymphoid enhancer binding factor 1)
- minpp1a (multiple inositol-polyphosphate phosphatase 1a)
- minpp1b (multiple inositol-polyphosphate phosphatase 1b)
- myca (MYC proto-oncogene, bHLH transcription factor a)
- mycb (MYC proto-oncogene, bHLH transcription factor b)
- mycbp2 (MYC binding protein 2)
- ndufa13 (NADH:ubiquinone oxidoreductase subunit A13)
- nkx2-1 (NK2 homeobox 1)
- nras (NRAS proto-oncogene, GTPase)
- plaua (plasminogen activator, urokinase a)
- plaub (plasminogen activator, urokinase b)
- prkar1aa (protein kinase, cAMP-dependent, regulatory, type I, alpha (tissue specific extinguisher 1) a)
- prkar1ab (protein kinase, cAMP-dependent, regulatory, type I, alpha (tissue specific extinguisher 1) b)
- prlra (prolactin receptor a)
- prlrb (prolactin receptor b)
- psmb9a (proteasome 20S subunit beta 9a)
- psmb9b (proteasome 20S subunit beta 9b)
- ptena (phosphatase and tensin homolog A)
- ptenb (phosphatase and tensin homolog B)
- ptprb (protein tyrosine phosphatase receptor type b)
- ptprbl (protein tyrosine phosphatase receptor type B, like)
- rap1gapa (RAP1 GTPase activating protein a)
- rap1gapb (RAP1 GTPase activating protein b)
- ret (ret proto-oncogene receptor tyrosine kinase)
- robo4 (roundabout, axon guidance receptor, homolog 4 (Drosophila))
- rrs1 (ribosome biogenesis regulator 1 homolog)
- runx3 (RUNX family transcription factor 3)
- rxrga (retinoid x receptor, gamma a)
- rxrgb (retinoid X receptor, gamma b)
- si:dkey-30c15.12 (si:dkey-30c15.12)
- srgap1a (SLIT-ROBO Rho GTPase activating protein 1a)
- srgap1b (SLIT-ROBO Rho GTPase activating protein 1b)
- thrb
- timm44 (translocase of inner mitochondrial membrane 44 homolog (yeast))
- tp53 (tumor protein p53)
- tpm3 (tropomyosin 3)
- wdr3 (WD repeat domain 3)
- xrcc1 (X-ray repair complementing 1)

Disease: thyroid cancer
An endocrine gland cancer located in the thyroid gland located in the neck below the thyroid cartilage.
Identifier: DOID:1781
Synonyms: cancer of the thyroid; cancer of thyroid; malignant neoplasm of thyroid gland; malignant tumour of thyroid gland; thyroid cancers; thyroid gland cancer
Parent terms: is a endocrine gland cancer; is a Thyroid Neoplasms
Child terms with annotated genes: thyroid gland carcinoma (64)
